Gene set: positive regulation of hemostasis
Species: Homo sapiens
Database: Harmonizome dataset GO Biological Process Annotations 2025
Description: Any process that activates or increases the frequency, rate or extent of hemostasis. (Gene Ontology, GO_1900048)
Link: http://amigo.geneontology.org/amigo/term/GO:1900048
Set type: biological process
Association: gene-biological process associations from curated gene annotations
Measurement: association by literature curation

Genes (11):
APOH EMILIN1 EMILIN2 ENPP4 F12 F2R HPSE SERPINE1 ST3GAL4 THBS1 TTF2
